Transcription factor: TIGD1 (tigger transposable element derived 1)
Species: Homo sapiens
Database: ChEA3 tissue library, other lower GI
Content: genes co-expressed with the factor in samples of this tissue

Co-expressed genes (300):
FBXO15 ADAM32 RNF138P1 PSMD10P1 TRAPPC3L RP11-484L7.2 GADL1 SHOC1 CCDC169 RP11-631M21.7 CYP46A1 DDX18P5 RP1-37M3.8 TMEM14EP NOPCHAP1 RP11-775J23.2 RP11-157K17.5 ERVW-1 RP11-749H20.3 FCRL5 RP11-453N18.1 AC008072.1 RP11-315D13.1 TAS2R3 CLN5
RP11-393I2.2 AP004289.1 TAS2R30 RP11-274J7.3 FGF13 RP11-631M6.3 CYB5R4 KMT2C PRDX3P4 SNRPGP18 CPLANE1 WFDC12 VPS13B RP11-317B17.4 RP11-39E3.5 RP11-455G16.1 MARK2P8 KIAA0825 DDHD1 AP002962.1 LHFPL5 RP11-351O1.4 RP11-329J18.4 B4GALNT2 RP4-620E11.4
TECRL AC006994.1 UNC80 IQCF3 AC000367.1 INTU ZNF670-ZNF695 PHB1P2 CHCHD4P5 USP17L7 RP11-182I10.2 SRD5A1 AL138479.3 PLEKHA5 TPH2 TET2 THADA RP11-539G18.1 SACK1A AL023806.1 MACF1 PDHA1P1 SZT2 DELEC1 BPTF
SETP10 HSPE1P11 RP11-95J11.1 DDX18P1 AC096921.2 USP34 PGBD2 CTD-2540L5.9 RP11-474L11.5 RP11-95I19.2 ZBTB20 AC124312.1 RP11-1264N5.1 CFAP69 RP4-591B8.2 AKR1B15 MAPK6P3 SMG1 RP11-809N8.6 ATP6V0E1P1 RP11-801G16.2 RP11-75A9.3 TPRXL MGA MAP1LC3BP1
RP11-180P8.4 KYNU RP11-86K22.1 AC109631.1 MESTP1 RP11-52I18.1 NANOGP5 DYNAP PNPLA5 PRH2 ZNF280D RAB11FIP1P1 SMG1P3 TMC2 UBE2CP1 RP11-402L5.2 SHPRH UTRN AC002400.1 ALMS1 SPATA6L SERPINA10 TAS2R64P TUBB8P1 IGFL4
RP11-432B6.1 DUTP7 RP11-373N22.4 CTD-2554C21.2 RPS4XP5 KCNV1 RP11-680L20.1 MYO9A CFL1P1 DYNC2H1 AC024560.3 SLC2A3P4 NXNL2 NECTIN4-AS1 AC104058.1 RPL36AP41 CCDC144BP RALGAPA1 NDUFA3P2 IGFL3 RP11-177N22.2 RP11-506H20.2 HSPA8P4 RPL31P58 MBD5
RPL13P4 OSTCP8 WDFY3 RP11-21M7.2 RP11-72B4.2 AP000769.1 CTD-2381F24.1 TRPS1 ATP6V1G1P4 RPL7P14 BIRC6 RP11-1029M24.4 TESPA1 RPL23AP50 MDN1 AP004290.1 WFDC11 RP11-420A21.1 RPS29P22 EFHC1 BNIP3P10 RP11-182I10.1 AC092881.1 ZNF333 POU5F2
ZNF37A CPN2 BAZ2B ATM TEX35 ZNF480 FTH1P25 TSEN15P2 RP11-767N6.2 RP11-406H23.5 CAPS2 RP11-536C10.3 ZC3H11D ARID1B PRDM7 AP000705.8 RALGAPA1P1 AC003989.3 PTCH2 HRNR TAS2R13 LCLAT1 RAD17P2 VPS13C GTF2F2P1
AC069063.1 AC004945.1 RAD51B ERCC6L2 ACSM6 ENPP7P12 TIMM9P1 CCNB2P1 PATE4 RP11-117N2.2 TXNP6 RP11-22B10.3 PRDM5 RP11-767L7.2 RP11-201O14.2 NF1 PCM1 NFX1 AC002543.2 SMAD2 RP11-384A12.1 RP11-508N12.3 ZBED6 RAD51AP1P1 ZNF638
KCTD4 MYCBP2 COA1 ACSM2A RP11-829H16.5 CTC-250P20.1 ASH1L HYDIN2 PTPN20 UBR5 RP11-972L6.2 INVS SYNE1 ZNF562 MTRNR2L1 CLDN20 ZDHHC15 GGNBP1 XRCC2 TTC7B RP11-379F4.1 RP11-162A12.3 ALPK1 ZPBP2 RP11-124L9.2
CCDC144A RP11-108A14.2 B3GAT1 AC069063.2 MTAP MTND2P2 RP11-556O9.4 RP11-484D2.3 RP11-301M17.2 FNTA RP11-330C7.3 FAM186B ARL4AP1 RPL12P11 VPS13D MAGI2 POTEC RP4-800M22.2 NOTCH2NLA UGGT2 EIF2S2P5 TAS2R50 PIK3C3 PREX2 BRWD1
NSD1 FCF1P5 LECT2 JTBP1 TAS2R15P MKRN5P BLTP1 RP11-689J19.1 RP11-214J9.1 RP11-797J4.1 SRMP2 CCDC172 RPS16P5 MAP3K4 DUTP1 KMT2A RP11-475E11.2 RP3-522J7.5 STARD9 RNASEL MARK3P1 RP11-106E7.1 AL137164.1 AHNAK HERC1
